Organism: Bos taurus
Source: Gene Ontology annotations
Aspect: biological process
Evidence codes: IEA electronic annotation; ISS sequence or structural similarity

Genes annotated directly (2):
- DDRGK1 (DDRGK domain containing 1): involved in, IEA; ISS
- XBP1 (X-box binding protein 1): involved in, ISS

GO term: positive regulation of plasma cell differentiation
Any process that activates or increases the frequency, rate or extent of plasma cell differentiation.
Identifier: GO:1900100
Synonyms: up regulation of plasma cell differentiation; up-regulation of plasma cell differentiation; upregulation of plasma cell differentiation
Parent terms: is a positive regulation of immune effector process; is a positive regulation of B cell differentiation; is a positive regulation of immune response; is a regulation of plasma cell differentiation
Regulates: positively regulates plasma cell differentiation
